Relations of Homo sapiens BTLA in curated interaction databases, through Pathway Commons

BTLA interacts with ABCF3 (BioGRID) [PMID 33961781]; ARSK (BioGRID) [PMID 33961781]; BMP1 (BioGRID) [PMID 33961781]; BMP8B (BioGRID) [PMID 33961781]; COL6A2 (BioGRID) [PMID 33961781]; CTBS (BioGRID) [PMID 33961781]; DDX19B (BioGRID) [PMID 33961781]; DHFR (BioGRID) [PMID 33961781]; ERVMER34-1 (BioGRID) [PMID 33961781]; FGFR4 (BioGRID) [PMID 33961781]; HSPA5 (BioGRID) [PMID 33961781]; IL17RA (BioGRID) [PMID 33961781]; LAMB2 (BioGRID) [PMID 33961781]; LAMB3 (BioGRID) [PMID 33961781]; METRNL (BioGRID) [PMID 33961781]; MOCS3 (BioGRID) [PMID 33961781]; MTHFD2L (BioGRID) [PMID 33961781]; NKIRAS2 (BioGRID) [PMID 33961781]; OAF (BioGRID) [PMID 33961781]; PCSK6 (BioGRID) [PMID 33961781]; PTPN11 (IntAct/BioGRID/HPRD) [PMID 12796776, 14652006]; PTPN6 (IntAct/HPRD) [PMID 12796776, 14652006]; RFXANK (BioGRID) [PMID 33961781]; RPP30 (BioGRID) [PMID 33961781]; SLCO1A2 (BioGRID) [PMID 33961781].
BTLA interacts with THBS1 (BioGRID) [PMID 33961781]; TNFRSF14 (BIND/IntAct/BioGRID/HPRD) [PMID 15568026, 16169851, 21982860]; TRMT2A (BioGRID) [PMID 33961781]; TUBB1 (BioGRID) [PMID 33961781]; TUBB8 (BioGRID) [PMID 33961781]; UBR1 (BioGRID) [PMID 33961781]; VTCN1 (HPRD) [PMID 12796776]; ZNG1A (BioGRID) [PMID 33961781].